# HP_TRIFASCICULAR_BLOCK

Organism: Homo sapiens
Source: MSigDB 2026.2.Hs, Human Phenotype Ontology

Trifascicular block. Abnormal conduction in all three divisions of the intraventricular conducting tissue. [HPO_CONTRIBUTOR:DDD_dbrown]

Members (22):
SCN10A, CACNA1C, TRPM4, SCN5A, ABCC9, KCND3, SLMAP, SEMA3A, HCN4, SCN1B, SCNN1A, SCN3B, KCNJ8, SCN2B, CACNA2D1, KCNE5, RANGRF, CACNB2, GPD1L, AKAP9, KCNE3, PKP2

Exact source: HP:0011715
